# entrainment of circadian clock

Organism: Sus scrofa
Source: Gene Ontology annotations
Aspect: biological process
Evidence codes: IMP mutant phenotype; ISS sequence or structural similarity

The synchronization of a circadian rhythm to environmental time cues such as light.

Genes annotated directly (3):
- GNA11 (G protein subunit alpha 11): involved in, ISS (occurs in pinealocyte)
- CHRM1 (cholinergic receptor muscarinic 1): involved in, IMP (occurs in pinealocyte) PMID:12196552
- GNAQ (G protein subunit alpha q): involved in, ISS (occurs in pinealocyte)

Further genes annotated to more specific terms (19):
ID2, PML, SIK1, ATOH7, PPP1CC, TP53, PER1, FBXL21, FBXL3, PDE6B, PER3, CRTC1, BHLHE40, USP2, RBM4B, PPP1CB, PER2, CRY1, CRY2

Identifier: GO:0009649
Parent terms: is a response to external stimulus; is a regulation of circadian rhythm
Child terms with annotated genes: entrainment of circadian clock by photoperiod (19)
